Organism: Nakaseomyces glabratus CBS 138
Source: Gene Ontology annotations
Aspect: biological process
Evidence codes: IEA electronic annotation

Genes annotated directly (1):
- CAGL0D04620g: acts upstream of or within, IEA

Further genes annotated to more specific terms (30):
- RED1 (Red1p)
- CAGL0M07898g
- CAGL0H07535g
- CAGL0F01397g
- CAGL0D02684g
- CAGL0J01507g
- CAGL0H09438g
- CAGL0I08899g
- CAGL0D02244g
- KAR3 (Kar3p)
- CAGL0I04224g
- CAGL0M11220g
- RAD50 (MRX complex DNA-binding subunit)
- CAGL0L04290g
- CAGL0K11440g
- CAGL0E05720g
- CAGL0J01980g
- CAGL0E00473g
- CAGL0K05445g
- CBF3D
- CAGL0J11638g
- CAGL0C02783g
- PPH21 (serine/threonine-protein phosphatase)
- CAGL0H06281g
- CAGL0I05544g
- CAGL0M10373g
- CAGL0J09526g
- CAGL0H03553g
- TOP2 (DNA topoisomerase 2)
- DMC1 (recombinase DMC1)

GO term: meiotic nuclear division
One of the two nuclear divisions that occur as part of the meiotic cell cycle.
Identifier: GO:0140013
Synonyms: meiosis
Parent terms: is a nuclear division; is a meiotic cell cycle process
Child terms with annotated genes: meiosis I (26); meiosis II (1); meiotic chromosome segregation (15)
